# autosomal dominant progressive external ophthalmoplegia with mitochondrial DNA deletions 5

Organism: Mus musculus
Source: Alliance of Genome Resources disease annotations
Evidence codes: IEA electronic annotation

A chronic progressive external ophthalmoplegia that has material basis in heterozygous mutation in the RRM2B gene on chromosome 8q22.3.

Associated genes (2):
- Rrm2b (ribonucleotide reductase M2 B (TP53 inducible)): implicated via orthology, IEA based on RRM2B (Hsa)
- Twnk (twinkle mtDNA helicase): implicated via orthology, IEA based on mtDNA-helicase (Dme)

Identifier: DOID:0111518
Synonyms: autosomal dominant progressive external ophthalmoplegia 5; PEOA5
Parent terms: is a autosomal dominant disease; is a chronic progressive external ophthalmoplegia
